microRNA set: CPED1
Species: Homo sapiens
Database: miEAA, miRTarBase mature

microRNAs (2):
- hsa-let-7b-5p
- hsa-miR-10a-5p
